Organism: Homo sapiens
Source: miEAA, miRTarBase mature

microRNAs (5):
hsa-miR-378a-5p, hsa-miR-877-3p, hsa-miR-423-3p, hsa-miR-615-3p, hsa-miR-124-3p

microRNA set: MOGS
